# KLF8 (KLF transcription factor 8)

Organism: Homo sapiens
Source: ChEA3 tissue library, colon
Content: genes co-expressed with the factor in samples of this tissue

Co-expressed genes (300):
CFAP69, CCDC144A, FBXO15, ERVW-1, CYB5R5, KLRD1, FGF13, ZNF37BP, TCAF2, ADAM32, AP002962.1, ZNF493, SPTLC3, TRAPPC3L, ASPA, HTN1, TIGD1, ZC3H11D, NXNL2, CYP46A1, PCDHA4, TOGARAM2, CFAP251, SLC1A6, ZSCAN30,
SPATA6L, CLN5, PGBD2, PLEKHA5, MAGI2, AKR1B15, ZNF333, EFCAB6, SZT2, CCDC30, CCDC169, TCTN1, KIR3DX1, NFX1, INTU, TMEM213, MCF2L2, ZNF445, TPH2, SCRG1, POU5F2, EPPIN, CTD-2554C21.2, RP5-1000K24.2, CCDC122,
IQCF3, FAM228B, SRD5A1, TRMT9B, TMC2, RP11-169L17.3, SLC7A14, KCNB1, ZNF471, SLFN12L, ZKSCAN3, RP11-484L7.2, GPR137C, SSTR2, ZNF780A, HTRA4, PARP15, GALR1, UNC80, RGSL1, LDHAL6CP, KYNU, ZNF667, CASP14, CACNB4,
CACNA1A, KCNV1, L2HGDH, WHAMMP2, NTRK3, ZFP42, ARHGAP28, ZNF562, LCLAT1, TTC7B, RPS4XP5, KIF6, CTCFL, RP11-386I23.1, CPAMD8, ZNF542P, DYNAP, NEGR1, UNC13C, ADAMTS16, OR11A1, ZNF826P, ZNF480, GTF2IP7, GRM1,
LINC02898, ZNF382, HNRNPA1P54, TEX35, GLB1L3, AC008072.1, CSMD3, MGAT4C, PLEKHD1, CCL16, ZNF774, FAM227A, OLA1P3, FAM241A, OPRM1, PKD1L2, COL28A1, TMPRSS11B, FRK, TECRL, ZYG11A, YWHAQP5, TP63, CFAP221, CYP4F8,
PDE4DIP, WHAMMP3, ZNF225, FAM186A, SCD5, CCDC144BP, PLA2G2C, SLITRK5, ZNF891, ZNF626, PPP5D1P, ZNF37A, C2CD3, PLEKHA1, POTEC, BSND, GLIPR1L2, FBXW12, TTC34, RILPL1, ANKRD20A19P, ZFP14, SUCLG2P4, FAM47E, ABCA9,
RP11-453N18.1, CCDC38, ZDHHC15, RP11-574M7.1, SEC14L6, CFLAR, RHD, SULT1C5P, CTD-2206N4.4, TEX9, PDE11A, ZNF527, DRC8, CFL1P1, PGBD4, ANKRD20A3P, AP006285.1, AP006285.2, AC004076.7, KCNMB3, RP11-402K9.1, TBC1D7, TMEM78, PINLYP, CNR2,
CEP126, C2orf92, HYDIN, MTRFR, AP003068.18, RP11-58E21.1, TPTE2P2, ANKRD20A8P, AL023806.1, ATP5F1AP10, ZNF675, USP8, NANOG, GCSAML, CFAP92, SLC19A4P, EYS, BEND6, PRDM14, RP11-749H20.3, XKR5, SNTN, NPAP1, GRM6, ORC6,
GYG2P1, SCART1, ANKRD7, APOL4, RP11-678L1.1, SLC16A7, ALPK1, KCNA7, BEND2, ZFP82, CACNG8, CCDC125, RAX2, PUS7L, AP4S1, ADGRD2, RP11-99A14.1, TNFRSF9, RP11-44F14.1, EML6, AC008132.13, ZNF419, WTIP, DNAJB7, ST8SIA5,
ADCY2, CFAP74, ZNF99, SCAND2P, CLLU1, DENND2C, XRCC2, TPRXL, SLC22A25, GNRHR2, ZNF26, ZNF559, SHISA9, MIPOL1, ACBD7, DMAC2L, TGM5, CEP89, MTO1, MYLK3, BTBD7P1, AC073333.1, APELA, DNAH7, ACOXL,
CFAP107, NOS1, PLA2G4D, CRPPA, EFCAB3, SV2B, EFHC1, AVL9, RPAP2, DELEC1, ASB18, RP11-307A17.2, OR7D2, KIAA2012, SFXN2, DMC1, HTN3, A2ML1, SAG, CDKL5, RDH16, EFCAB12, CTD-2062F14.2, STK33, TNR,
CYP1A2, SHC4, CPN2, AC063976.7, C2orf81, HSP90AB7P, PDE6A, ORC4, ABCC9, FTO, SLC24A2, GADL1, NEK5, WDPCP, MORN3, SLC4A8, AC000367.1, ZNF670-ZNF695, ZBTB8B, KIN, CHRM5, CHRNB4, S100PBP, CTB-167G5.6, SRGAP1
